# double-stranded RNA binding

Organism: Danio rerio
Source: Gene Ontology annotations
Aspect: molecular function
Evidence codes: IBA biological aspect of ancestor; IEA electronic annotation; ISS sequence or structural similarity

Binding to double-stranded RNA.

Genes annotated directly (8):
- tarbp2 (TAR (HIV) RNA binding protein 2): enables, IEA; IBA
- prkrip1 (PRKR interacting protein 1): enables, IEA; IBA
- supv3l1 (SUV3-like helicase): enables, ISS
- dhx33 (DEAH-box helicase 33): enables, IBA; IEA
- adarb1a (adenosine deaminase RNA specific B1a): enables, IBA; ISS PMID:12459255
- ilf3b (interleukin enhancer binding factor 3b): enables, IEA; IBA
- znf346 (zinc finger protein 346): enables, ISS
- ilf2 (interleukin enhancer binding factor 2): enables, ISS; IBA

Genes annotated directly: enables, IBA (13):
adad2, adar, adarb2, aptx, dgcr8, prkra, rc3h1b, si:ch211-197h24.6, sidt2, stau2, strbp, zfr, zfr2

Genes annotated directly: enables, IEA (5):
dhx9, mrpl44, si:ch211-153b23.3, si:ch211-153b23.4, yrdc

Identifier: GO:0003725
Synonyms: dsRNA binding
Parent terms: is a RNA binding
